# STAT family protein binding

Organism: Homo sapiens
Source: Harmonizome dataset GO Molecular Function Annotations 2025
Set type: molecular function
Association: gene-molecular function associations from curated gene annotations
Measurement: association by literature curation

Genes (9):
- PARP9 (poly(ADP-ribose) polymerase family member 9)
- DTX3L (deltex E3 ubiquitin ligase 3L)
- CEBPA (CCAAT enhancer binding protein alpha)
- H2BC9 (H2B clustered histone 9)
- SPI1 (Spi-1 proto-oncogene)
- PTPRT (protein tyrosine phosphatase receptor type T)
- FAM220A (family with sequence similarity 220 member A)
- EP300 (EP300 lysine acetyltransferase)
- PPARG (peroxisome proliferator activated receptor gamma)

Link: http://amigo.geneontology.org/amigo/term/GO:0097677
